Dimethyl sulfoxide reductase complex
Homo sapiens, Enrichr library Jensen COMPARTMENTS

Set type: proteins located in a subcellular compartment
Resource: http://compartments.jensenlab.org/

Genes (11):
- IGSF6 (immunoglobulin superfamily member 6)
- MB (myoglobin)
- HSPD1 (heat shock protein family D (Hsp60) member 1)
- SLC16A8 (solute carrier family 16 member 8)
- ASZ1 (ankyrin repeat, SAM and basic leucine zipper domain containing 1)
- MTSS1 (MTSS I-BAR domain containing 1)
- MT-TC (mitochondrially encoded tRNA cysteine)
- MT-TA (mitochondrially encoded tRNA alanine)
- GZMM (granzyme M)
- DMD (dystrophin)
- DSPP (dentin sialophosphoprotein)
